Gene list: HP_MICRODONTIA_OF_PRIMARY_TEETH
Species: Homo sapiens
Database: MSigDB 2026.2.Hs, Human Phenotype Ontology
Description: Microdontia of primary teeth. Decreased size of the primary teeth. [https://orcid.org/0000-0002-9338-3017]
Exact source: HP:0006347

Members (10):
ERCC1, ERCC4, ERCC6, ERCC8, GJA1, MSX1, PCGF2, SNRPN, TMCO1, UBR1
